# suprofen

Organism: Homo sapiens
Source: DSigDB
Evidence: approved drug, PubChem bioassay activity

Targets (2):
- PTGS2 (prostaglandin-endoperoxide synthase 2): IC50 2.75 uM
- PTGS1 (prostaglandin-endoperoxide synthase 1): IC50 0.56 uM
